# mRNA export from nucleus in response to heat stress

Organism: Mus musculus
Source: Gene Ontology annotations
Aspect: biological process
Evidence codes: IBA biological aspect of ancestor; ISO sequence orthology; ISS sequence or structural similarity

The directed movement of mRNA from the nucleus to the cytoplasm during a heat stimulus, a temperature stimulus above the optimal temperature for the organism; in particular, a process that enables an organism withstand exposure to temperatures that would otherwise lethally impair poly(A)+ mRNA-nucleus export.

Genes annotated directly (2):
- Tpr (translocated promoter region, nuclear basket protein): involved in, ISS; ISO
- Nup160 (nucleoporin 160): involved in, IBA

Identifier: GO:0031990
Synonyms: mRNA export from cell nucleus during heat stress
Parent terms: is a mRNA export from nucleus; is a cellular response to heat; is a response to nitrogen compound
